GO term: positive regulation of aspartic-type peptidase activity
Species: Homo sapiens
Database: Gene Ontology annotations
Description: Any process that activates or increases the frequency, rate or extent of aspartic-type peptidase activity.
Identifier: GO:1905247
Synonyms: up regulation of aspartic-type peptidase activity; up-regulation of aspartic-type peptidase activity; upregulation of aspartic-type peptidase activity
Parent terms: is a positive regulation of peptidase activity
Aspect: biological process
Evidence codes: IMP mutant phenotype; ISS sequence or structural similarity

Genes annotated directly (1):
- GRN (granulin precursor): involved in, IMP PMID:28453791; ISS
